# TG(20:3n6/18:0/20:4(8Z,11Z,14Z,17Z))

Organism: Homo sapiens
Source: Harmonizome dataset HMDB Metabolites of Enzymes
Set type: metabolite
Association: protein-metabolite associations by manual literature curation
Measurement: association by literature curation

Genes (34):
APOA1 APOA4 APOA5 APOB APOC3 APOE CD36 CEL CES1 CETP CPT1A CPT1B CPT2 DGAT1 DGAT2 LIPA LIPC LIPE LIPF LIPG LPL MGLL MOGAT1 MOGAT2 MOGAT3
MTTP P4HB PLB1 PNLIP PNLIPRP1 PNLIPRP2 PNPLA3 PNPLA4 SLC27A1

Link: http://www.hmdb.ca/metabolites/HMDB53696
